Disease: molybdenum cofactor deficiency type B
Species: Drosophila melanogaster
Database: Alliance of Genome Resources disease annotations
Description: A molybdenum cofactor deficiency that has material basis in homozygous or compound heterozygous mutation in the MOCS2 gene on chromosome 5q11.
Identifier: DOID:0111163
Synonyms: combined deficiency of sulfite oxidase, xanthine dehydrogenase and aldehyde oxidase type B; MOCODB; MOCODB1; MOCOD type B; MOCS2-RELATED CONDITION; MOLYBDENUM COFACTOR DEFICIENCY B1
Parent terms: is a molybdenum cofactor deficiency
Evidence codes: IEA electronic annotation

Associated genes (1):
- Mocs2B (Molybdenum cofactor synthesis 2B): implicated, CEA (Mi{MIC}Mocs2B<MI07531>) PMID:38416643 | implicated via orthology, IEA based on MOCS2 (Hsa), Mocs2 (Mmu), nmrk-1 (Cel)
